Organism: Homo sapiens
Source: Harmonizome dataset Pathway Commons Protein-Protein Interactions
Set type: interacting protein
Association: protein-protein associations from low-throughput or high-throughput protein-protein interaction data
Measurement: association by data aggregation

Genes (1042):
AARS1, ABCD1, ABI1, ABR, ACAP2, ACLY, ACOT11, ACOT8, ACSF2, ACTB, ACTG1, ACTG2, ACTN1, ACTN2, ACTN3, ACTN4, ADAM10, ADK, ADRM1, AFG3L2, AGK, AGPAT5, AHCY, AHNAK, AIDA,
AIMP1, AKT1S1, ALAD, ALDH18A1, ALDH1L2, ALDH2, ANAPC7, ANKFY1, ANKRD11, ANP32B, ANXA1, ANXA11, ANXA2, ANXA3, ANXA4, ANXA5, ANXA6, ANXA7, ANXA9, AP1B1, AP1G1, AP1M2, AP1S1, AP2A1, AP2A2,
AP2B1, AP2M1, AP3B1, AP3D1, AP3M1, AP3S1, APEH, APEX1, APPL2, ARAF, ARAP1, ARAP3, ARCN1, ARF1, ARF4, ARF6, ARFGEF1, ARFGEF2, ARFRP1, ARHGAP1, ARHGAP17, ARHGAP18, ARHGAP35, ARHGAP4, ARHGAP8,
ARHGDIB, ARHGEF1, ARHGEF10L, ARHGEF2, ARHGEF26, ARHGEF7, ARL1, ARL15, ARL2, ARL5A, ARL6IP1, ARL8A, ARL8B, ASAH1, ASPSCR1, ATAD1, ATAD3A, ATAD3C, ATG3, ATG5, ATG7, ATL3, ATM, ATP1A1, ATP1A2,
ATP1A3, ATP1A4, ATP2A1, ATP2A2, ATP2A3, ATP2B1, ATP2B2, ATP2B3, ATP2B4, ATP4A, ATP5F1B, ATP6V0C, ATP6V0D1, ATP6V1A, ATP6V1B2, ATP6V1C1, ATP6V1C2, ATP6V1D, ATP6V1E1, ATP6V1G1, ATP6V1H, ATR, ATXN10, AXIN1, BABAM2,
BAG6, BAIAP2, BAZ1A, BAZ1B, BCAP29, BCAP31, BCCIP, BET1, BIN1, BLOC1S1, BLOC1S2, BLOC1S4, BLOC1S5, BLOC1S6, BNIP1, BUB3, BZW2, C11ORF48, C19orf25, CAB39, CACYBP, CADPS2, CALM1, CALR, CAMK2D,
CAND1, CANX, CAP1, CAPN2, CAPZA1, CAPZA2, CARD9, CARS1, CASK, CASP10, CAT, CCDC50, CCNB1, CCNB2, CCND1, CCT2, CCT3, CCT5, CCT6A, CCT7, CCT8, CD46, CD9, CDC23, CDC37,
CDC42, CDC42BPB, CDC42BPG, CDC42SE2, CDC5L, CDIPT, CDK1, CDK11A, CDK4, CDK5, CENPV, CFL1, CHD3, CHD4, CHEK1, CHI3L1, CHMP1A, CHMP1B, CHMP2A, CHMP5, CHMP6, CHP1, CIB1, CISD2, CKAP4,
CKAP5, CLASP2, CLCN7, CLGN, CLN5, CLPB, CLTA, CLTC, CNN2, CNOT10, CNOT11, CNOT3, CNPY3, COG3, COG4, COG5, COLGALT1, COMMD3, COMMD5, COPA, COPB1, COPB2, COPE, COPG1, COPG2,
COPZ1, CORO7, CPLX1, CPNE1, CPNE3, CPSF6, CPT1A, CSDE1, CSE1L, CSK, CSNK1A1, CSNK1D, CSNK2A2, CSTF3, CTNNB1, CTNND1, CTPS1, CTPS2, CTSA, CUL4A, CUL4B, CUX1, CYFIP1, CYFIP2, CYRIA,
CYRIB, DARS1, DCTN2, DCTN3, DDB1, DDOST, DGKK, DGKQ, DHCR24, DHCR7, DHX15, DHX9, DIAPH1, DIDO1, DLST, DNAJA1, DNAJA2, DNAJC9, DNM1, DNM1L, DNM2, DNM3, DNMBP, DOCK1, DOCK5,
DOCK6, DOCK8, DOP1B, DPYSL2, DST, DTNBP1, DUSP3, DYNC1H1, DYNC1I2, DYNC1LI1, DYNC1LI2, DYNLL1, DYNLRB1, ECSIT, EEF1D, EEF1G, EEF2, EFTUD2, EGFR, EHD1, EHD4, EIF2B1, EIF2B2, EIF2B3, EIF2B4,
EIF2B5, EIF2D, EIF3B, EIF3D, EIF3F, EIF3H, EIF4A1, EIF4A2, EIF4G1, EIF4G3, ELMO2, ELMO3, ENO1, EPB41L2, EPB41L5, EPHA2, EPHB2, EPS8, EPS8L2, EPS8L3, ERBB3, ERBIN, ERGIC1, ERGIC2, ERGIC3,
ERLIN1, ERLIN2, ESPL1, ESYT1, ESYT2, EXOC1, EXOC2, EXOC3, EXOC4, EXOC5, EXOC6, EXOC7, EXOC8, EXPH5, EZR, FAF2, FAR1, FASN, FCSK, FDFT1, FERMT1, FGD3, FGD4, FIG4, FKBP8,
FLII, FLNA, FLNB, FLNC, FLOT1, FNBP1L, FNTA, FRMPD3, GAA, GADD45GIP1, GALC, GALK1, GAPDH, GAPVD1, GARS1, GART, GBA1, GBF1, GDI2, GFPT1, GFPT2, GIGYF2, GLYR1, GM2A, GMPS,
GNA11, GNA12, GNA13, GNAI1, GNAI2, GNAI3, GNAL, GNAO1, GNAQ, GNAS, GNAT3, GNB1, GOLGA7, GOLIM4, GOLPH3, GOLPH3L, GOLT1B, GOPC, GOSR1, GOSR2, GPA33, GPRC5A, GRB2, GRIPAP1, GRK2,
GRK3, GRTP1, GSK3B, GTPBP1, HADHA, HADHB, HARS1, HAT1, HAUS1, HAUS3, HAX1, HCFC1, HEATR3, HGS, HIP1, HIP1R, HLA-B, HLA-C, HNRNPD, HNRNPH1, HNRNPM, HNRNPR, HOOK1, HOOK2, HSP90AA1,
HSP90AA2P, HSP90AA4P, HSP90AB1, HSP90AB2P, HSP90AB4P, HSP90B1, HSPA1B, HSPA9, HSPD1, HTT, IARS1, IDH1, IDH2, IFRD1, IKBIP, IKBKB, IKBKG, ILK, ILKAP, IMMT, IMPDH2, IPCEF1, IPO5, IPO7, IPO8,
IPO9, IQGAP1, IQGAP2, IQGAP3, IRF9, IST1, ITGB2, ITPK1, JAK1, KARS1, KCTD12, KHDRBS1, KHSRP, KIF11, KIF1A, KIF20B, KIF2A, KIF4A, KIF5A, KIF5B, KIF5C, KIFC1, KLC1, KLC2, KLC4,
KNTC1, KPNB1, KTN1, LAMP1, LAMP2, LAMTOR3, LANCL1, LARS1, LASP1, LCP1, LDHA, LDHB, LEMD3, LGALS4, LGMN, LGR5, LIN7C, LMAN2, LMO7, LPCAT1, LPCAT2, LRBA, LRCH4, LRP10, LRPPRC,
LRRC8C, LSG1, LYN, M6PR, MAD2L1, MAP1S, MAP2K2, MAP2K3, MAP2K4, MAPK1, MAPK13, MAPK14, MAPK3, MAPK7, MAPK8, MAPK8IP3, MAPKAPK2, MAPKAPK3, MAPRE1, MARK2, MARS1, MCM2, MCM4, MCM6, MOB1B,
MOGS, MON2, MOSPD2, MSH2, MSN, MTA2, MTOR, MVB12A, MVP, MX1, MYH14, MYH9, MYL6, MYL6B, MYO1E, MYO1F, MYO6, MYO7B, MYOF, NAAA, NAGLU, NAPA, NAPG, NBAS, NCAPG,
NCKAP1L, NCSTN, NDUFS1, NEDD1, NEK6, NEK9, NEU1, NF1, NF2, NIBAN1, NIBAN2, NKIRAS2, NOMO1, NONO, NRAS, NRBP1, NRDC, NSF, NSMCE3, NUCLEOLIN, NUDC, NUP50, OGDH, OGDHL, OLA1,
OPLAH, OSBP, OSBPL10, OSBPL11, OSBPL3, OSBPL8, OTULINL, OXSR1, PABPC1, PABPC3, PABPC4, PACSIN2, PAICS, PCBP1, PCBP2, PCNA, PCTP, PCYOX1, PDCD10, PDCD4, PDCD6, PDCD6IP, PDHA1, PDHB, PDIA6,
PDS5A, PDS5B, PDZD8, PFKL, PFKP, PGAM5, PHB1, PHB2, PHGDH, PHLDA2, PHLDA3, PICK1, PIK3C2B, PIK3R1, PIK3R4, PIN1, PITPNA, PITPNB, PITPNM1, PKM, PKN2, PLA2G4A, PLA2G4B, PLAA, PLCB3,
PLEC, PLEK2, PLEKHA1, PLEKHA2, PLEKHA5, PLEKHA7, PLEKHF2, PLEKHG3, PLEKHH1, PLIN3, PLOD1, PLS1, PLS3, PMF1, POLD1, PPA2, PPL, PPM1A, PPM1B, PPP1CA, PPP1CB, PPP1CC, PPP1R7, PPP1R9B, PPP2CA,
PPP2CB, PPP2R1A, PPP2R1B, PPP2R2A, PPP4R3A, PPP5C, PPT1, PRAF2, PRKAA1, PRKAB1, PRKACA, PRKACB, PRKAG1, PRKAR2A, PRKCD, PRKDC, PRMT1, PRMT5, PRR4, PSAP, PSEN1, PSMC3, PSMC4, PSMC5, PSMC6,
PSMD1, PSMD11, PSMD12, PSMD13, PSMD14, PSMD2, PSMD3, PSMD6, PSMD7, PTK2, PTK2B, PTP4A1, PTPN1, PTPN6, PTPN9, QARS, RAB10, RAB11A, RAB11B, RAB13, RAB14, RAB15, RAB17, RAB18, RAB19,
RAB1A, RAB1B, RAB20, RAB21, RAB23, RAB25, RAB2A, RAB33B, RAB35, RAB3GAP1, RAB3GAP2, RAB43, RAB5A, RAB5B, RAB5C, RAB6A, RAB7A, RAB8A, RAB9A, RABAC1, RABEP1, RABL2A, RABL3, RABL6, RAC1,
RAC2, RACGAP1, RACK1, RALA, RALB, RAN, RANBP1, RANBP17, RANGAP1, RAP1A, RAP1GDS1, RAP2B, RAPGEF4, RARS1, RASL11A, RB1, RBBP4, RBX1, RCC2, RDX, REPS1, RHEB, RHOA, RHOF, RHOG,
RHOT1, RHOT2, RIC8A, RIF1, RIGI, RIMS1, RIN1, RINT1, RMND1, RNH1, RNPEP, ROCK1, RPLP0, RPS6KA1, RPS6KA2, RPS6KA3, RPS6KA4, RPS6KA5, RRAS, RRAS2, RRM1, RSF1, RSU1, RTN3, RUFY1,
SACM1L, SAR1A, SART3, SCAMP1, SCAMP2, SCAMP3, SCAMP4, SCARB2, SCCPDH, SCFD1, SCFD2, SCP2, SCYL1, SDF4, SDHA, SEC22B, SEC23A, SEC23B, SEC31A, SEC61A1, SEC61B, SEC61G, SEC63, SEL1L, SELENBP1,
SEPTIN10, SEPTIN11, SEPTIN14, SEPTIN2, SEPTIN7, SEPTIN8, SEPTIN9, SERPINB8, SERPINH1, SET, SETD3, SF3A1, SFT2D2, SFT2D3, SFXN3, SGK3, SH2D3A, SH3BP1, SH3GL2, SH3GLB1, SH3GLB2, SHB, SHD, SIGMAR1, SKP1,
SLC1A5, SLC25A12, SLC25A13, SLC25A24, SLC25A33, SLC30A9, SLC3A2, SLC7A5, SMAD2, SMAD4, SMARCB1, SMC1A, SMC2, SMC3, SMC4, SNAP23, SNAP29, SNAPIN, SNF8, SNPH, SNTB2, SNX1, SNX12, SNX13, SNX14,
SNX15, SNX17, SNX2, SNX27, SNX3, SNX4, SNX5, SNX6, SNX7, SNX8, SNX9, SPC25, SPECC1L, SPTAN1, SPTBN1, SQOR, SRP14, SRP68, SRP72, SRPRA, STAG1, STAG2, STAM, STAMBPL1, STARD10,
STARD5, STARD7, STAT1, STAT3, STAT5A, STAT5B, STAT6, STEAP3, STIP1, STK38, STK39, STOML2, STX12, STX16, STX17, STX18, STX3, STX4, STX5, STX7, STXBP2, STXBP3, SUN2, SURF4, SWAP70,
SYK, SYNCRIP, SYNE2, SYNJ2BP, TAGLN2, TAOK1, TAOK3, TAP1, TAP2, TARS1, TBC1D1, TBC1D10B, TBC1D15, TBC1D17, TBC1D4, TBC1D9B, TEC, TECR, TELO2, TFRC, TGFBRAP1, TIMM50, TJP1, TJP2, TKFC,
TLN1, TLN2, TM9SF1, TMED1, TMED10, TMPO, TNFAIP8, TNK1, TNPO1, TNPO2, TOM1, TP53BP2, TPM3, TPP1, TPX2, TRAP1, TRAPPC3, TRAPPC4, TRAPPC5, TRIM24, TRIM28, TRIP13, TRRAP, TSC1, TSG101,
TTC19, TTI1, TUBAL3, TUBB1, TUBB3, TUBB4A, TUBB8, TUBGCP2, TUFM, TXLNA, TXLNG, UBA1, UBA7, UBC, UBE2A, UBE2O, UBE3C, UBQLN1, UBQLN2, UBXN1, UCHL3, UHRF1, ULK3, UNC93B1, UQCRC2,
URGCP, USE1, USH1C, USO1, USP15, USP8, USP9X, VAC14, VAMP3, VAMP7, VAMP8, VAPA, VAPB, VARS1, VASP, VAV2, VCP, VDAC2, VIPAS39, VPS11, VPS16, VPS18, VPS25, VPS26A, VPS28,
VPS29, VPS33A, VPS33B, VPS35, VPS36, VPS37B, VPS39, VPS45, VPS4A, VPS4B, VPS51, VPS52, VRK1, VSNL1, VTA1, VTI1A, WASF2, WASH2P, WASHC2A, WASHC4, WASHC5, WASL, WDFY1, WDFY3, WDR77,
WLS, WNK1, XPO1, XPO4, XPO5, XPO7, XPOT, XRCC4, XRCC5, XRCC6, YIF1A, YKT6, ZFPL1, ZFYVE1, ZMPSTE24, ZW10, ZWINT

Set: ZWILCH
zwilch kinetochore protein.  (NCBI Entrez Gene Database, 55055)
Link: http://www.ncbi.nlm.nih.gov/gene/55055
